PMC6138639-41467 2018 6247 MOESM4 ESM.xlsx-S1 1 ZZZ3 ChIP-seq peaks-Nearest TSS ZZZ3
Homo sapiens, Enrichr library Rummagene transcription factors

Study: PMC6138639
Set type: gene sets mined from supplementary tables of open-access papers
Resource: https://rummagene.com/

Genes (463):
AAR2, ABRAXAS1, ACOT9, ACSF3, ADGRA2, ADGRL1, ADGRL2, ADPRHL1, AEBP2, AGK, AGO3, AKIRIN2, ALG10, ALG10B, ALKBH3, ANAPC5, ANKLE2, ANKRD40, ANTKMT, ANXA2, ANXA2P2, AP3D1, AP3S2, AP5Z1, APOE,
AQR, ARF3, ARL6IP4, ARPC1A, ATG5, ATPAF1, ATXN7L2, AURKAIP1, B4GALT7, BANP, BAZ1B, BAZ2A, BBS1, BCAT2, BCL9, BLOC1S6, BMS1, BRF2, BRWD3, CACNG8, CALU, CAPNS1, CCAR2, CCDC146, CCDC200,
CCDC57, CCDC97, CCNC, CCNE1, CCNE2, CCT4, CCT8, CDCA4, CDH22, CDK5RAP1, CFAP298, CHAF1B, CHCHD2, CHCHD2P9, CHN2, CLASRP, CLOCK, CLSPN, CNBP, COMMD2, COPS7B, COQ3, COX16, CPPED1, CPSF1,
CRCP, CRTC1, CSNK1D, CSNK1E, CSTF2T, CSTPP1, CTDSP2, CXXC4, CYREN, DBX2, DCAF10, DCP1A, DDX1, DDX55, DGCR8, DHX33, DHX58, DMAP1, DNAJC25, DNAJC25-GNG10, DPAGT1, DPH7, DPP9, DPY19L4, DRG2,
DSTYK, DUS1L, DYNC1H1, E2F1, E2F3, E2F5, ECHDC1, EDC4, EEF1A1, EEF1A1P5, EEF1G, EEFSEC, EID2, EID2B, EIF2B5, EIF2D, EIF3D, EIF3F, EIF4G1, EIF4G3, EIF4H, EMC4, ERGIC2, ERI1, EVX2,
EXD2, EXO1, EXOSC2, EXOSC3, EZH2, FAIM, FAM168A, FANCA, FANK1, FBL, FBXL14, FBXO22, FBXO5, FBXW8, FEM1B, FGFBP3, FOXS1, FRA10AC1, FZD1, GALNT13, GBA1, GBP1, GBP2, GBP3, GFUS,
GIPR, GLO1, GMEB2, GOLGA3, GOLM2, GOSR2, GPI, GRPEL2, GTF3C3, GTF3C5, GXYLT1, H2AZ2, HDAC8, HMG20B, HNRNPA1, HNRNPA1L2, HNRNPA1L3, HNRNPL, HOXA9, HOXC4, HOXC8, HSF2, HUS1, IFTAP, IMPA1,
INO80B, INTS5, IPO4, IPPK, ISY1, ISY1-RAB43, KCTD8, KHDRBS1, KIF22, KIF27, KLHL20, KNSTRN, KRR1, LAS1L, LMAN2, LSG1, LSR, LTV1, MAD1L1, MAD2L2, MAN1A2, MAN2C1, MAP2K5, MBTPS2, MCAT,
MCM2, MCM3, MCM6, MCOLN2, MDGA1, MECOM, MED18, MED23, MEGF8, MEIG1, MEIS2, METTL27, MFSD12, MKRN2, MKRN3, MLEC, MLLT3, MNAT1, MPDU1, MRPL1, MRPL16, MRPL3, MRPL39, MRPL44, MRPL48,
MRPL58, MRPS22, MRPS31, MSL2, MTERF4, MTG1, MTHFD1, MTHFD2L, MTIF2, MTMR9, MTOR, MTR, MTRF1, MYBL1, MYBL2, NAA20, NDUFAF1, NDUFB7, NDUFC2, NDUFC2-KCTD14, NDUFS7, NFIA, NKAP, NOL12, NPAS3,
NR1H2, NSD2, NSFL1C, NUDCD3, NUDT19, NUP210, NUP54, NXN, OPA1, OTUD7B, PANK2, PCTP, PCYT1A, PDCD2, PDGFB, PDRG1, PEMT, PGAM5, PGK1, PHF21A, PHKA2, PLA2G7, PLEKHM3, PLPP6, PNN,
POC5, POLD3, POLR1B, POLR1E, POLR3B, POP7, POU3F2, PPID, PPP2R2A, PRDM6, PRIM2, PSMF1, PTP4A1, PUF60, PUM1, PXK, PYURF, RAD54L2, RBBP5, RBBP9, RBL1, RBM28, RESF1, REXO4, RFC1,
RFC2, RFC4, RFX3, RFX7, RNF4, RNF6, RPL11, RPL24, RPL26, RPL26L1, RPL27, RPL29, RPL31, RPL32, RPL36, RPL37A, RPL37AP8, RPL38, RPL5, RPL6, RPL7L1, RPS10, RPS14, RPS15, RPS15A,
RPS16, RPS19, RPS3A, RPS4X, RPS6, RPS7, RRP15, RSPH3, RTTN, RUVBL1, SAMD4B, SAR1B, SCAND1, SCGB1C1, SCGB1C2, SDHAF3, SEC11A, SEC13, SEC22B, SELENOH, SEMA3A, SERTAD1, SETD6, SF3A3, SHOX2,
SLBP, SLC17A5, SLC33A1, SLC35A3, SLC35H1, SLC39A13, SLC39A3, SLC44A1, SLITRK3, SMG8, SMIM11, SMIM20, SMYD2, SNRNP27, SNRPB, SNX16, SOX4, SOX5, SPNS1, SRP19, SRRT, STARD3, STK3, STOML2, STX16,
STX6, TACO1, TARS2, TBC1D13, TBC1D19, TDRD12, TECPR1, TEDC1, TEFM, THEM4, TM9SF3, TMA16, TMEM128, TMEM242, TMEM245, TMEM41A, TMEM91, TNPO1, TNRC18, TOMM5, TOP3B, TOR1AIP1, TOR3A, TP53INP2, TPTEP2-CSNK1E,
TRAPPC9, TRDMT1, TRIM56, TRMU, TSEN15, TSLIG3B, TSSC4, TTC23L, TTC4, TUBB2A, TUBGCP3, TUT1, TVP23B, TVP23C, TVP23C-CDRT4, TXN2, UBE2I, UBE2V2, UBIAD1, UNG, UQCC6, USP1, USPL1, UTP3, VASP,
VGLL4, VPS13B, VPS25, VPS39, VPS45, VPS51, WDR24, WDR31, WDR36, WDR74, WRNIP1, YJU2, YLPM1, ZBTB45, ZC3HC1, ZER1, ZFHX3, ZFP30, ZFP62, ZFR, ZHX1, ZMPSTE24, ZMYM3, ZNF180, ZNF250,
ZNF367, ZNF384, ZNF410, ZNF462, ZNF579, ZNF622, ZNF623, ZNF770, ZNF790, ZNF827, ZNF846, ZSCAN22, ZXDC
